# female reproductive system

Organism: Drosophila melanogaster
Source: FlyBase phenotype annotations (phenotypic class, or the anatomical structure affected)
Further genes annotated only to more specific terms: 967

Any reproductive system (FBbt:00004857) that overlaps some female organism (FBbt:00007011).

Genes whose perturbation gives this phenotype (42):
- fs(2)A1 (female sterile (2) A1): fs(2)A1<1-229> PMID:4363796
- fs(2)A3 (female sterile (2) A3): fs(2)A3<7-177> PMID:4363796
- Zw10 (Zeste-white 10): Zw10<4> (maternal effect) PMID:17246109
- Pi4KIIIalpha (Phosphatidylinositol 4-kinase III alpha): Pi4KIIIα<13> PMID:17246109
- l(1)3Ag (lethal (1) 3Ag): l(1)3Ag<3> PMID:17246109
- egh (egghead): egh<11> PMID:17246109
- fs(3)A2 (female sterile (3) A2): fs(3)A2<7-886> PMID:4363796
- fs(2)E3 (female sterile (2) E3): fs(2)E3<1>
- fs(2)A14 (female sterile (2) A14): fs(2)A14<7-1190> (maternal effect) PMID:4363796
- fs(2)A4 (female sterile (2) A4): fs(2)A4<8-168> PMID:4363796; fs(2)A4<8-664> PMID:4363796; fs(2)A4<7-294> PMID:4363796; 36 more
- fs(2)A5 (female sterile (2) A5): fs(2)A5<7-377> PMID:4363796
- trol (terribly reduced optic lobes): trol<15> PMID:17246109
- fs(3)A8 (female sterile (3) A8): fs(3)A8<6-766> PMID:4363796; fs(3)A8<8-288> PMID:4363796
- fs(2)A13 (female sterile (2) A13): fs(2)A13<1-245> (maternal effect) PMID:4363796
- fs(2)A7 (female sterile (2) A7): fs(2)A7<7-750> PMID:4363796
- fs(2)A8 (female sterile (2) A8): fs(2)A8<7-755> PMID:4363796
- tra2 (transformer 2): tra2<B> PMID:11861560; tra2<ts1> (heat sensitive) PMID:11156990
- fs(2)E8 (female sterile (2) E8): fs(2)E8<1>
- fs(2)A9 (female sterile (2) A9): fs(2)A9<7-1102> PMID:4363796; fs(2)A9<8-854> PMID:4363796
- l(1)3Bc (lethal (1) 3Bc): l(1)3Bc<2> PMID:17246109
- l(1)3Bd (lethal (1) 3Bd): l(1)3Bd<2> PMID:17246109; l(1)3Bd<3> PMID:2370008
- fs(3)A13 (female sterile (3) A13): fs(3)A13<6-67> PMID:4363796
- wds (will die slowly): wds<6> PMID:17246109
- fs(3)A6 (female sterile (3) A6): fs(3)A6<8-1118> PMID:4363796
- wg (wingless): wg<l-17> PMID:9006081; wg<l-16> PMID:9006081
- fs(3)A12 (female sterile (3) A12): fs(3)A12<7-331> PMID:4363796
- fs(2)A2 (female sterile (2) A2): fs(2)A2<8-551> (maternal effect) PMID:4363796; fs(2)A2<6-797> (maternal effect) PMID:4363796; fs(2)A2<8-561> (maternal effect) PMID:4363796; 4 more
- qua (quail): qua<9-134> PMID:4363796; qua<8-1062> PMID:4363796; qua<8-1012> PMID:4363796; 3 more
- fs(3)A15 (female sterile (3) A15): fs(3)A15<7-745> PMID:4363796
- fs(3)A7 (female sterile (3) A7): fs(3)A7<6-817> PMID:4363796
- fs(2)E4 (female sterile (2) E4): fs(2)E4<1>
- l(1)3Da (lethal (1) 3Da): l(1)3Da<5> PMID:2499512
- l(1)3Bf (lethal (1) 3Bf): l(1)3Bf<16> PMID:6479445; l(1)3Bf<5> PMID:17246109
- fs(3)A9 (female sterile (3) A9): fs(3)A9<7-1225> PMID:4363796
- fs(2)A11 (female sterile (2) A11): fs(2)A11<7-496> (maternal effect) PMID:4363796
- fs(3)A14 (female sterile (3) A14): fs(3)A14<6-180AB> PMID:4363796
- l(1)6Da (lethal (1) 6Da): l(1)6Da<1> PMID:2499512
- fs(3)A3 (female sterile (3) A3): fs(3)A3<8-654> PMID:4363796
- sgg (shaggy): sgg<10> (non-rescuable maternal effect) PMID:17246109; sgg<9> PMID:17246109
- fs(2)A10 (female sterile (2) A10): fs(2)A10<1-261> PMID:4363796
- fs(3)A5 (female sterile (3) A5): fs(3)A5<8-920> PMID:4363796
- fs(3)A4 (female sterile (3) A4): fs(3)A4<8-683> PMID:4363796

Identifier: FBbt:00004864
Parent terms: is a reproductive system; is a female-specific anatomical entity
Child terms with annotated genes: ovary (966); oviduct (5); genital chamber (2); female reproductive gland (13); sperm storage organ (11)
